# MAFA (MAF bZIP transcription factor A)

Organism: Homo sapiens
Source: ChEA3 tissue library, prostate
Content: genes co-expressed with the factor in samples of this tissue

Co-expressed genes (300):
H2BC10, H3C8, AL133244.1, MTCO1P42, CATSPERZ, NPBWR1, LHX5, ALPP, RP5-961K14.1, SLC6A2, CNN2P4, CTD-3020H12.3, CARD11, PLA2G15, NKX1-2, RP11-259P6.3, ZNF488, WNT3A, KHDC1L, H1-1, NGB, GBGT1, RP11-436J20.1, RP11-775L16.1, DUS2,
WNT10A, TMEM102, H2BP1, C6orf47, EBI3, CARHSP1, HCAR2, ST6GALNAC6, MED27, CCNQ, H2BC6, RP11-1223D19.2, HOXA7, C2CD4C, EDAR, ZBTB32, OLFML2A, KRT18P4, POLR1H, HAUS4, E2F4, HLA-H, SULT1A2, CHST4, GPS2P1,
TUBBP5, AC010642.2, CCDC187, WASHC2FP, TZMP1, RIOX1, ADAD2, SLC7A4, H2BC9, THSD1, ULBP2, C20orf204, UBE2Q2P16, VPS11, TMEM265, TRIM6-TRIM34, SAA2-SAA4, COLGALT1, FAM187A, MDP1, RP11-81A22.5, ORAI3, CDX1, CALHM3, OS9,
AGAP13P, XXBAC-BPG181B23.6, GPR79P, ZDHHC4, RP11-17M15.2, IFITM4P, BRD3OS, LBX1, BMS1P7, HOXA6, AC073135.8, CICP6, ABHD16A, CCDC33, CSPG4P13, AC093724.2, RP11-343C2.9, OR2A1, FADD, ZC3H10, MMP12, BPIFB9P, ATE1OSP, PGAP4, XX-FW81066F1.2,
PPP2R2D, ENPP7P1, RP4-614O4.11, RP11-844P9.2, RAB40AL, TPBGL, CTD-2547E10.6, NME2P1, H1-3, TEN1, PTCHD3P1, FAM187B2P, RP11-727A23.1, RP1-172N19.1, RP11-145E5.5, PGA5, HCG27, SMIM10L2B, OR2A42, PPP1R2P1, RPSAP41, SMURF2P1, AC025263.3, AC005779.2, GLUD1P6,
REG3A, RP11-15B24.3, RP5-937E21.8, ALPI, CSH1, PYY2, NRN1L, NPIPA8, RP11-192I24.1, SIGLEC22P, DEFB131A, AC244489.1, RP11-481L19.3, RP11-23J9.6, PRSS51, RP11-433C9.3, RP11-402G3.3, RP11-697N18.3, PARP4P3, DEFB109B, GS1-259H13.13, RP11-586K12.13, RP11-343C2.7, AC055876.1, PFN1P3,
WFIKKN2, IGKJ2, BMS1P21, RP11-506K19.1, FAM74A3, CALHM6, ZNF416, RP11-605P22.1, RP11-382B18.5, FAM90A2P, AC004381.8, RP11-1221G12.2, OR8T1P, TCP10L, CTD-2313N18.7, RP11-303G3.6, OR6E1P, MIPEPP3, AP002884.2, RP11-403P17.5, KRT8P47, GOLGA8M, RP11-536C10.20, DEFB109D, RP11-404P21.9,
CTD-2285G11.1, RP11-77K12.5, CSH2, CSPG4P5, NCOR1P1, TSSK1B, EEF1DP2, RP11-64D22.5, ZBTB45P1, RPL23AP51, TBC1D26, RBMY2BP, FAM238A, RP11-215A19.2, CLDN34, TINCR, TMEM247, RP11-403I13.4, MTTP, AC007228.8, RP13-228J13.10, RP11-73B2.6, SMIM2, SPTLC1P1, MISFA,
RP11-123K3.4, AC023908.1, RP11-508N22.9, GS1-600G8.4, RP11-529H20.3, RP13-210D15.4, HSFY2, BCRP7, AC090774.2, KDM8, SYNJ2BP-COX16, SIGLEC6, GOLGA2P2Y, PSMB8, TCAF2P1, FAM86FP, ZCCHC18, IL21, KIAA0040, RP11-23J9.7, AP005242.1, ZNF79, LDC1P, AC093063.2, ARSLP1,
RP13-33H18.1, ESRRAP2, RP11-402G3.5, AC016582.2, H3C3, RP11-407P15.1, RP11-69H7.2, RP11-474N8.9, RP11-157L3.6, UBE2Q2P6, ANKRD62P1, LINC00674, ENDOU, ENPP7P7, VOPP1, CTXN2, RP11-369J21.13, RP11-342A23.1, CYP4A26P, GAPDHS, RP1-37E16.12, DMBT1, MRPL35P3, RP11-885B4.2, MRPS31P4,
RP3-370M22.8, PRMT5P1, ANTXRLP1, RP11-100G15.10, CTD-2649C14.1, TRGV1, RP11-727A23.8, IDSP1, RP11-536C10.12, AL365273.1, SERPINH1, GS1-124K5.8, HAND2, RP11-182J1.14, TUBA8, IGKJ1, CST6, RPL13P6, EMG1, ACKR5, ZNF705A, PPP1R2P4, ATXN3L, RP11-212P7.1, NPM1P23,
KLF17P2, RP4-809F18.1, ENPP7P3, RP11-141C7.5, RP11-795F19.5, WHR1B, MRPL42P4, UBE2Q2P11, KRT33A, FBP2, RP11-193F5.4, ZCCHC12, SRP54-AS1, H2BC27P, ANKFN1, AC000095.12, PTP4A1P6, OR7E101P, TRGV5, INHCAP, OR5BT1P, C5orf67, ADGRG3, CR848007.2, PGA4
